# t63-testes_male_2w

Organism: Rattus norvegicus (genes given as human orthologs)
Source: Harmonizome dataset MoTrPAC Rat Endurance Exercise Training
Set type: tissue sample
Association: gene-tissue sample association by differential expression of gene across tissue samples
Measurement: gene expression by RNA-seq

rat tissue sample identified by [tissue]_[sex]_[age in weeks] (Molecular Transducers of Physical Activity Consortium)

High expression (13):
WBP11 CFAP65 DMRTB1 ATXN2L SMCP SPATA3 DRAP1 LENG8 SCAF4 GATC UBB YBX3 REEP6

Low expression (31):
- CYP26B1 (cytochrome P450 family 26 subfamily B member 1)
- NID1 (nidogen 1)
- COL4A4 (collagen type IV alpha 4 chain)
- LAMA2 (laminin subunit alpha 2)
- C1S (complement C1s)
- FBN1 (fibrillin 1)
- FAAH (fatty acid amide hydrolase)
- CP (ceruloplasmin)
- COL4A2 (collagen type IV alpha 2 chain)
- LAMB1 (laminin subunit beta 1)
- CPED1 (cadherin like and PC-esterase domain containing 1)
- FGL2 (fibrinogen like 2)
- CD163 (CD163 molecule)
- COL4A5 (collagen type IV alpha 5 chain)
- CAVIN1 (caveolae associated protein 1)
- LAMC3 (laminin subunit gamma 3)
- SLIT1 (slit guidance ligand 1)
- CALD1 (caldesmon 1)
- MRC1 (mannose receptor C-type 1)
- ITGB1 (integrin subunit beta 1)
- SLFN5 (schlafen family member 5)
- AHNAK (AHNAK nucleoprotein)
- AOC3 (amine oxidase copper containing 3)
- TGFBR2 (transforming growth factor beta receptor 2)
- SORBS1 (sorbin and SH3 domain containing 1)
- STAB1 (stabilin 1)
- IGF1 (insulin like growth factor 1)
- COL4A1 (collagen type IV alpha 1 chain)
- NELL1 (neural EGFL like 1)
- LAMC1 (laminin subunit gamma 1)
- CDH11 (cadherin 11)
